# MFN1

Organism: Homo sapiens
Source: Harmonizome dataset Pathway Commons Protein-Protein Interactions
Set type: interacting protein
Association: protein-protein associations from low-throughput or high-throughput protein-protein interaction data
Measurement: association by data aggregation

mitofusin 1. The protein encoded by this gene is a mediator of mitochondrial fusion. This protein and mitofusin 2 are homologs of the Drosophila protein fuzzy onion (Fzo). They are mitochondrial membrane proteins that interact with each other to facilitate mitochondrial targeting. [provided by RefSeq, Jul 2008] (NCBI Entrez Gene Database, 55669)

Genes (10):
BAK1 TSC22D1 MARCHF5 ILF2 TMBIM4 PRKN MFN2 MAVS UBC CCNB1

Link: http://www.ncbi.nlm.nih.gov/gene/55669
